GOBP_MULTICELLULAR_ORGANISMAL_MOVEMENT
Homo sapiens, MSigDB 2026.2.Hs, GO biological process

multicellular organismal movement

Exact source: GO:0050879

Members (56):
CHRND, SLC8A3, STAC3, CHRNE, FKBP1A, MAP1A, SYNM, DRD3, SCN4A, VPS35, ATP2A1, TNNT1, C12orf57, TNF, TCAP, JSRP1, MYH8, MB, TNNT3, STAC2, CHRNG, DMPK, KCNJ2, TNNI1, CA3,
ADGRD1, PRKD1, TNNI2, TTN, MYH7, HSP90AA1, CHRNB1, RCSD1, EEF2, DMD, GSTO1, CAV3, TNNC2, TNNC1, ACTN3, TNNI3, NPPC, MYH3, MYH14, CHRNA1, PVALEF, VTI1A, KBTBD13, GSTM2, GNAS,
CASQ1, CCDC78, CHUK, GAA, STAC, STRIT1
